Organism: Homo sapiens
Source: miEAA, NPInter mature

microRNAs (1):
hsa-miR-106b-3p

microRNA set: ADCY4
